Myeloid cell, Bone marrow, B-Acute Lymphoblastic Leukemia
Homo sapiens, CellMarker 2.0

Cell Ontology: CL:0000763
Papers: Extensive Remodeling of the Immune Microenvironment in B-cell Acute Lymphoblastic Leukemia. Cancer cell 2020 (PMID 32470390)
Tissue: Bone marrow
Condition: B-Acute Lymphoblastic Leukemia

Marker genes (60):
- AC020656.1: experiment (PMID 32470390)
- ATG7 (autophagy related 7): experiment (PMID 32470390)
- BST1 (bone marrow stromal cell antigen 1): experiment (PMID 32470390)
- CCL7 (C-C motif chemokine ligand 7): experiment (PMID 32470390)
- CD14 (CD14 molecule): experiment (PMID 32470390)
- CD163 (CD163 molecule): experiment (PMID 32470390)
- CD1C (CD1c molecule): experiment (PMID 32470390)
- CD33 (CD33 molecule): reported as SIGLEC3; experiment (PMID 32470390)
- CD68 (CD68 molecule): experiment (PMID 32470390)
- CD83 (CD83 molecule): experiment (PMID 32470390)
- CD93 (CD93 molecule): experiment (PMID 32470390)
- CEACAM3 (CEA cell adhesion molecule 3): experiment (PMID 32470390)
- CEBPA (CCAAT enhancer binding protein alpha): experiment (PMID 32470390)
- CHI3L1 (chitinase 3 like 1): experiment (PMID 32470390)
- CHIT1 (chitinase 1): experiment (PMID 32470390)
- CLEC5A (C-type lectin domain containing 5A): experiment (PMID 32470390)
- COL8A2 (collagen type VIII alpha 2 chain): experiment (PMID 32470390)
- CREB5 (cAMP responsive element binding protein 5): experiment (PMID 32470390)
- CRISPLD2 (cysteine rich secretory protein LCCL domain containing 2): experiment (PMID 32470390)
- CSF1R (colony stimulating factor 1 receptor): experiment (PMID 32470390)
- CSF3R (colony stimulating factor 3 receptor): experiment (PMID 32470390)
- Csta1: experiment (PMID 32470390)
- CTSK (cathepsin K): experiment (PMID 32470390)
- CXCL5 (C-X-C motif chemokine ligand 5): experiment (PMID 32470390)
- CYBB (cytochrome b-245 beta chain): experiment (PMID 32470390)
- DNASE2B (deoxyribonuclease 2 beta): experiment (PMID 32470390)
- DYSF (dysferlin): experiment (PMID 32470390)
- EMP1 (epithelial membrane protein 1): experiment (PMID 32470390)
- FCAR (Fc alpha receptor): experiment (PMID 32470390)
- FCGR3A (Fc gamma receptor IIIa): experiment (PMID 32470390)
- FCGR3B (Fc gamma receptor IIIb): experiment (PMID 32470390)
- FCN1 (ficolin 1): experiment (PMID 32470390)
- FLT3 (fms related receptor tyrosine kinase 3): experiment (PMID 32470390)
- FPR1 (formyl peptide receptor 1): experiment (PMID 32470390)
- FPR2 (formyl peptide receptor 2): experiment (PMID 32470390)
- FUT4 (fucosyltransferase 4): experiment (PMID 32470390)
- G0S2 (G0/G1 switch 2): experiment (PMID 32470390)
- GM2A (ganglioside GM2 activator): experiment (PMID 32470390)
- HLA-DRA (major histocompatibility complex, class II, DR alpha): experiment (PMID 32470390)
- ITGAM (integrin subunit alpha M): experiment (PMID 32470390)
- LILRB2 (leukocyte immunoglobulin like receptor B2): experiment (PMID 32470390)
- MARCO (macrophage receptor with collagenous structure): experiment (PMID 32470390)
- ME1 (malic enzyme 1): experiment (PMID 32470390)
- MNDA (myeloid cell nuclear differentiation antigen): experiment (PMID 32470390)
- MS4A4A (membrane spanning 4-domains A4A): experiment (PMID 32470390)
- MSR1 (macrophage scavenger receptor 1): experiment (PMID 32470390)
- PCOLCE2 (procollagen C-endopeptidase enhancer 2): experiment (PMID 32470390)
- PDE4B (phosphodiesterase 4B): experiment (PMID 32470390)
- PTGDS (prostaglandin D2 synthase): experiment (PMID 32470390)
- S100A12 (S100 calcium binding protein A12): experiment (PMID 32470390)
- S100A8 (S100 calcium binding protein A8): experiment (PMID 32470390)
- S100A9 (S100 calcium binding protein A9): experiment (PMID 32470390)
- SCARB2 (scavenger receptor class B member 2): experiment (PMID 32470390)
- SERPINA1 (serpin family A member 1): experiment (PMID 32470390)
- SIGLEC5 (sialic acid binding Ig like lectin 5): experiment (PMID 32470390)
- SPI1 (Spi-1 proto-oncogene): experiment (PMID 32470390)
- SULT1C2 (sulfotransferase family 1C member 2): experiment (PMID 32470390)
- TNFRSF10C (TNF receptor superfamily member 10c): experiment (PMID 32470390)
- VCAN (versican): experiment (PMID 32470390)
- VNN3P (vanin 3, pseudogene): reported as VNN3; experiment (PMID 32470390)
